Organism: Mus musculus
Source: TFLink, small-scale evidence

Targets (61):
- Abca3 (ATP-binding cassette, sub-family A member 3): chromatin immunoprecipitation assay, inferred by curator [GTRD, TRRUST]; PMID 29087512, 27924024, 17890326
- Adipoq (adiponectin, C1Q and collagen domain containing): chromatin immunoprecipitation assay, inferred by curator [GTRD, TRED]; PMID 27924024, 17202159
- Adrb3 (adrenergic receptor, beta 3): chromatin immunoprecipitation assay, inferred by curator [GTRD, TRED]; PMID 27924024, 17202159
- Afp (alpha fetoprotein): chromatin immunoprecipitation assay, inferred by curator [GTRD, TRED]; PMID 27924024, 17202159
- Akr1b7 (aldo-keto reductase family 1, member B7): chromatin immunoprecipitation assay, inferred by curator [GTRD, TRED]; PMID 27924024, 17202159
- Alb (albumin): chromatin immunoprecipitation assay, inferred by curator [GTRD, ORegAnno, PAZAR, TRED, TRRUST]; PMID 10542249, 26578589, 18971253, 27924024, 17202159, 29087512
- Aldh3a1 (aldehyde dehydrogenase family 3, subfamily A1): chromatin immunoprecipitation assay, inferred by curator [GTRD, TRRUST]; PMID 10591537, 29087512, 27924024
- Amelx (amelogenin, X-linked): inferred by curator [TRED, TRRUST]; PMID 17202159, 29087512, 16595692
- Apod (apolipoprotein D): chromatin immunoprecipitation assay, inferred by curator [GTRD, TRRUST]; PMID 20493910, 29087512, 27924024
- Bcl2 (B cell leukemia/lymphoma 2): chromatin immunoprecipitation assay, inferred by curator [GTRD, TRRUST]; PMID 18987666, 21813505, 29087512, 27924024
- Ccl3 (C-C motif chemokine ligand 3): chromatin immunoprecipitation assay, inferred by curator [GTRD, TRED]; PMID 27924024, 17202159
- Ccnb2 (cyclin B2): chromatin immunoprecipitation assay, inferred by curator [GTRD, TRED]; PMID 27924024, 17202159
- Ccnd2 (cyclin D2): chromatin immunoprecipitation assay, inferred by curator [GTRD, TRED]; PMID 27924024, 17202159
- Cdkn1a (cyclin dependent kinase inhibitor 1A): chromatin immunoprecipitation assay, inferred by curator [GTRD, TRED]; PMID 27924024, 17202159
- Cflar (CASP8 and FADD-like apoptosis regulator): chromatin immunoprecipitation assay, inferred by curator [GTRD, TRRUST]; PMID 18987666, 29087512, 27924024
- Clu (clusterin): chromatin immunoprecipitation assay, inferred by curator [GTRD, TRRUST]; PMID 21464964, 29087512, 27924024
- Col2a1 (collagen, type II, alpha 1): chromatin immunoprecipitation assay, inferred by curator [GTRD, TRED]; PMID 27924024, 17202159
- Cpt1a (carnitine palmitoyltransferase 1a, liver): chromatin immunoprecipitation assay, inferred by curator [GTRD, TRED]; PMID 27924024, 17202159
- Crabp2 (cellular retinoic acid binding protein II): chromatin immunoprecipitation assay, inferred by curator [GTRD, TRRUST]; PMID 29087512, 27924024, 20228061
- Csrp2 (cysteine and glycine-rich protein 2): chromatin immunoprecipitation assay, inferred by curator [GTRD, TRED]; PMID 27924024, 17202159
- Dlx3 (distal-less homeobox 3): inferred by curator [TRED]; PMID 17202159
- Elane (elastase, neutrophil expressed): chromatin immunoprecipitation assay, inferred by curator [GTRD, TRED, TRRUST]; PMID 17202159, 27924024, 29087512, 8756629
- Fabp4 (fatty acid binding protein 4, adipocyte): chromatin immunoprecipitation assay, inferred by curator [GTRD, TRED]; PMID 27924024, 17202159
- Fgf4 (fibroblast growth factor 4): chromatin immunoprecipitation assay, inferred by curator [GTRD, TRED]; PMID 27924024, 17202159
- Fgl2 (fibrinogen-like protein 2): chromatin immunoprecipitation assay, inferred by curator [GTRD, TRED]; PMID 27924024, 17202159
- Gba1 (glucosylceramidase beta 1): chromatin immunoprecipitation assay, inferred by curator [GTRD, TRED]; PMID 27924024, 17202159
- H2ax (H2A.X variant histone): chromatin immunoprecipitation assay, inferred by curator [GTRD, TRED]; PMID 27924024, 17202159
- Il10 (interleukin 10): chromatin immunoprecipitation assay, inferred by curator [GTRD, ORegAnno, PAZAR, TRED]; PMID 17202159, 18971253, 27924024, 26578589
- Il12b (interleukin 12b): chromatin immunoprecipitation assay, inferred by curator [GTRD, ORegAnno, PAZAR, TRED, TRRUST]; PMID 26578589, 18971253, 27924024, 10940886, 17202159, 29087512
- Il4 (interleukin 4): chromatin immunoprecipitation assay, inferred by curator [GTRD, TRED, TRRUST]; PMID 17202159, 21454593, 29087512, 27924024
- Il6 (interleukin 6): chromatin immunoprecipitation assay, inferred by curator [GTRD, TRED]; PMID 27924024, 17202159
- Krt10 (keratin 10): inferred by curator [TRED]; PMID 17202159
- Krt12 (keratin 12): chromatin immunoprecipitation assay, inferred by curator [GTRD, TRED]; PMID 27924024, 17202159
- Lep (leptin): chromatin immunoprecipitation assay, inferred by curator [GTRD, ORegAnno, PAZAR, TRED]; PMID 17202159, 18971253, 27924024, 26578589
- Lpin1 (lipin 1): inferred by curator [TRRUST]; PMID 18930917, 29087512
- Mmp11 (matrix metallopeptidase 11): chromatin immunoprecipitation assay, inferred by curator [GTRD, TRED]; PMID 27924024, 17202159
- Mstn (myostatin): chromatin immunoprecipitation assay, inferred by curator [GTRD, TRRUST]; PMID 18334608, 29087512, 27924024
- Nanos2 (nanos C2HC-type zinc finger 2): inferred by curator [TRRUST]; PMID 16146692, 29087512, 10198420
- Neu1 (neuraminidase 1): chromatin immunoprecipitation assay, inferred by curator [GTRD, TRED]; PMID 27924024, 17202159
- Neurl1a (neuralized E3 ubiquitin protein ligase 1A): chromatin immunoprecipitation assay, inferred by curator [GTRD, TRED]; PMID 27924024, 17202159
- Nfkb1 (nuclear factor of kappa light polypeptide gene enhancer in B cells 1, p105): chromatin immunoprecipitation assay, inferred by curator [GTRD, TRRUST]; PMID 19380823, 21813505, 29087512, 27924024
- Nos2 (nitric oxide synthase 2, inducible): chromatin immunoprecipitation assay, inferred by curator [GTRD, TRED, TRRUST]; PMID 10198420, 27924024, 16146692, 17202159, 29087512
- Nr1h3 (nuclear receptor subfamily 1, group H, member 3): chromatin immunoprecipitation assay, inferred by curator [GTRD, TRED, TRRUST]; PMID 17202159, 12054659, 29087512, 27924024
- Nr2f6 (nuclear receptor subfamily 2, group F, member 6): chromatin immunoprecipitation assay, inferred by curator [GTRD, TRED]; PMID 27924024, 17202159
- Nupr1 (nuclear protein transcription regulator 1): chromatin immunoprecipitation assay, inferred by curator [GTRD, TRED]; PMID 27924024, 17202159
- Orm1 (orosomucoid 1): chromatin immunoprecipitation assay, inferred by curator [GTRD, TRED]; PMID 27924024, 17202159
- Orm2 (orosomucoid 2): chromatin immunoprecipitation assay, inferred by curator [GTRD, TRED]; PMID 27924024, 17202159
- Pck1 (phosphoenolpyruvate carboxykinase 1, cytosolic): chromatin immunoprecipitation assay, inferred by curator [GTRD, TRRUST]; PMID 12560325, 29087512, 27924024
- Pdgfra (platelet derived growth factor receptor, alpha polypeptide): chromatin immunoprecipitation assay, inferred by curator [GTRD, TRED]; PMID 27924024, 17202159
- Pparg (peroxisome proliferator activated receptor gamma): inferred by curator [TRED]; PMID 17202159
- Prtn3 (proteinase 3): inferred by curator [TRRUST]; PMID 10677505, 29087512
- Ptgs2 (prostaglandin-endoperoxide synthase 2): chromatin immunoprecipitation assay, inferred by curator [GTRD, TRED, TRRUST]; PMID 20506344, 27924024, 16146692, 17202159, 29087512
- Retn (resistin): chromatin immunoprecipitation assay, inferred by curator [GTRD, TRED]; PMID 27924024, 17202159
- Rhob (ras homolog family member B): chromatin immunoprecipitation assay, inferred by curator [GTRD, TRED]; PMID 27924024, 17202159
- Saa3 (serum amyloid A 3): chromatin immunoprecipitation assay, inferred by curator [GTRD, TRED]; PMID 27924024, 17202159
- Scgb1a1 (secretoglobin, family 1A, member 1): chromatin immunoprecipitation assay, inferred by curator [GTRD, TRED, TRRUST]; PMID 11193754, 12161423, 10745028, 27924024, 17202159, 29087512
- Slc2a4 (solute carrier family 2 (facilitated glucose transporter), member 4): chromatin immunoprecipitation assay, inferred by curator [GTRD, TRED, TRRUST]; PMID 17202159, 27924024, 29087512, 12641495
- Slco1b2 (solute carrier organic anion transporter family, member 1b2): chromatin immunoprecipitation assay, inferred by curator [GTRD, TRED]; PMID 27924024, 17202159
- Spi1 (Spi-1 proto-oncogene): chromatin immunoprecipitation assay, inferred by curator [GTRD, TRRUST]; PMID 12949251, 29087512, 27924024
- Trf (transferrin): chromatin immunoprecipitation assay, inferred by curator [GTRD, TRED]; PMID 27924024, 17202159
- Zbtb16 (zinc finger and BTB domain containing 16): inferred by curator [TRRUST]; PMID 29087512, 19723763; chromatin immunoprecipitation assay, inferred by curator [GTRD, TRRUST]; PMID 29087512, 27924024, 19723763

Transcription factor: Cebpa (CCAAT/enhancer binding protein alpha)
